# hereditary spastic paraplegia

Organism: Homo sapiens
Source: Alliance of Genome Resources disease annotations
Evidence codes: IAGP association of genotype and phenotype; IEA electronic annotation

A paraplegia that is characterized by progressive stiffness and contraction (spasticity) in the lower limbs.

Associated genes (63):
- RTN2 (reticulon 2): implicated via orthology, IEA based on Rtnl1 (Dme)
- CAPN11 (calpain 11): implicated via orthology, IEA based on clp-1 (Cel)
- SOD1 (superoxide dismutase 1): implicated, IAGP
- KIF5C (kinesin family member 5C): implicated via orthology, IEA based on Khc (Dme)
- TOMM70 (translocase of outer mitochondrial membrane 70): implicated via orthology, IEA based on tomm70 (Dre)
- CAPN1 (calpain 1): implicated via orthology, IEA based on clp-1 (Cel)
- PSMC4 (proteasome 26S subunit, ATPase 4): implicated via orthology, IEA based on RPT3 (Sce)
- ATP13A5 (ATPase 13A5): implicated via orthology, IEA based on YPK9 (Sce)
- REEP4 (receptor accessory protein 4): implicated via orthology, IEA based on ReepA (Dme)
- FICD (FIC domain protein adenylyltransferase): implicated via orthology, IEA based on Fic (Dme)
- ATL3 (atlastin GTPase 3): implicated via orthology, IEA based on atl (Dme)
- ERLIN1 (ER lipid raft associated 1): implicated via orthology, IEA based on erl-1 (Cel)
- CAPN8 (calpain 8): implicated via orthology, IEA based on clp-1 (Cel)
- SPAST (spastin): implicated via orthology, IEA based on spas (Dme), spas-1 (Cel), spast (Dre)
- KIF1A (kinesin family member 1A): implicated via orthology, IEA based on unc-104 (Dme) | implicated, IAGP PMID:28362824
- ATP13A4 (ATPase 13A4): implicated via orthology, IEA based on YPK9 (Sce)
- RTN1 (reticulon 1): implicated via orthology, IEA based on Rtnl1 (Dme)
- MX1 (MX dynamin like GTPase 1): implicated via orthology, IEA based on VPS1 (Sce)
- NIPA2 (NIPA magnesium transporter 2): implicated via orthology, IEA based on nipa-1 (Cel)
- L2HGDH (L-2-hydroxyglutarate dehydrogenase): implicated, IAGP PMID:24573090
- CAPN13 (calpain 13): implicated via orthology, IEA based on clp-1 (Cel)
- CAPN14 (calpain 14): implicated via orthology, IEA based on clp-1 (Cel)
- KIF1C (kinesin family member 1C): implicated via orthology, IEA based on unc-104 (Dme)
- NIPA1 (NIPA magnesium transporter 1): implicated via orthology, IEA based on nipa-1 (Cel)
- ATP13A2 (ATPase cation transporting 13A2): implicated via orthology, IEA based on YPK9 (Sce)
- ATP13A3 (ATPase 13A3): implicated via orthology, IEA based on YPK9 (Sce)
- PNPLA7 (patatin like domain 7, lysophospholipase): implicated via orthology, IEA based on sws (Dme)
- ALS2 (alsin Rho guanine nucleotide exchange factor ALS2): implicated, IAGP
- KIF5B (kinesin family member 5B): implicated via orthology, IEA based on Khc (Dme)
- AP5Z1 (adaptor related protein complex 5 subunit zeta 1): implicated, IAGP PMID:20613862
- BORCS7 (BLOC-1 related complex subunit 7): implicated via orthology, IEA based on Borcs7 (Mmu)
- REEP2 (receptor accessory protein 2): implicated via orthology, IEA based on ReepA (Dme)
- KIF5A (kinesin family member 5A): implicated via orthology, IEA based on Khc (Dme)
- CAPN9 (calpain 9): implicated via orthology, IEA based on clp-1 (Cel)
- PNPLA6 (patatin like domain 6, lysophospholipase): implicated via orthology, IEA based on sws (Dme)
- KIF1B (kinesin family member 1B): implicated via orthology, IEA based on unc-104 (Dme)
- ARL6IP1 (ARL6 interacting reticulophagy regulator 1): implicated via orthology, IEA based on Arl6IP1 (Dme)
- BSCL2 (BSCL2 lipid droplet biogenesis associated, seipin): implicated, IAGP PMID:13680364
- RNF170 (ring finger protein 170): implicated via orthology, IEA based on rnf170 (Dre)
- RTN4 (reticulon 4): implicated via orthology, IEA based on Rtnl1 (Dme)
- FARS2 (phenylalanyl-tRNA synthetase 2, mitochondrial): implicated via orthology, IEA based on PheRS-m (Dme)
- SEC23IP (SEC23 interacting protein): implicated via orthology, IEA based on PAPLA1 (Dme)
- ERLIN2 (ER lipid raft associated 2): implicated via orthology, IEA based on erl-1 (Cel)
- MX2 (MX dynamin like GTPase 2): implicated via orthology, IEA based on VPS1 (Sce)
- ATL1 (atlastin GTPase 1): implicated via orthology, IEA based on atl (Dme)
- HSPD1 (heat shock protein family D (Hsp60) member 1): implicated, IAGP PMID:11898127
- AFG3L2 (AFG3 like matrix AAA peptidase subunit 2): implicated via orthology, IEA based on AFG3 (Sce), YTA12 (Sce)
- ALDH18A1 (aldehyde dehydrogenase 18 family member A1): implicated, IAGP PMID:26026163
- SNAPC4 (small nuclear RNA activating complex polypeptide 4): implicated, IAGP
- REEP3 (receptor accessory protein 3): implicated via orthology, IEA based on ReepA (Dme)
- REEP5 (receptor accessory protein 5): implicated via orthology, IEA based on ReepB (Dme)
- DDHD2 (DDHD domain containing 2): implicated via orthology, IEA based on PAPLA1 (Dme)
- NIPAL1 (NIPA like domain containing 1): implicated via orthology, IEA based on nipa-1 (Cel)
- CAPN2 (calpain 2): implicated via orthology, IEA based on clp-1 (Cel)
- REEP6 (receptor accessory protein 6): implicated via orthology, IEA based on ReepB (Dme)
- ATL2 (atlastin GTPase 2): implicated via orthology, IEA based on atl (Dme)
- SPG21 (SPG21 abhydrolase domain containing, maspardin): implicated, IAGP PMID:14564668
- CAPN3 (calpain 3): implicated via orthology, IEA based on clp-1 (Cel)
- AMFR (autocrine motility factor receptor): implicated via orthology, IEA based on amfra (Dre)
- NIPAL4 (NIPA like domain containing 4): implicated via orthology, IEA based on nipa-1 (Cel)
- RTN3 (reticulon 3): implicated via orthology, IEA based on Rtnl1 (Dme)
- CAPN12 (calpain 12): implicated via orthology, IEA based on clp-1 (Cel)
- REEP1 (receptor accessory protein 1): implicated via orthology, IEA based on ReepA (Dme)

Further genes annotated to more specific terms (59):
ABHD16A AMPD2 AP4B1 AP4E1 AP4M1 AP4S1 ATP5MC1 ATP5MC2 ATP5MC3 B4GALNT1 C19orf12 CHL1 CPT1C CYP2U1 CYP7B1 DDHD1 DSTYK ENTPD1 FA2H GBA2 GJC2 HPDL IBA57 KIF20A KPNA3
L1CAM MAG MARS1 MARS2 MTRFR NFASC NFU1 NRCAM NT5C2 OPA3 PCYT2 PI4KA PLP1 SELENOI SLC1A4 SLC33A1 SPART SPG11 SPG7 SPTAN1 SPTSSA TBCB TECPR2 TFG TMEM63C
TRPM1 TRPM3 TRPM7 UBAP1 UCHL1 VAMP1 VPS37A WASHC5 ZFYVE26

Identifier: DOID:2476
Synonyms: Charcot Marie Tooth Disease with Pyramidal Features, Autosomal Dominant; CMT with Pyramidal Features; familial spastic paraplegia; French settlement disease; Hereditary Motor and Sensory Neuropathy 5; hereditary motor and sensory neuropathy type V
Parent terms: is a motor peripheral neuropathy; is a paraplegia
Child terms with annotated genes: spastic ataxia 1 (1); Troyer syndrome (1); spastic ataxia 2 (1); spastic ataxia 3 (1); MAST syndrome (1); MASA syndrome (7); early-onset dystonia and/or spastic paraplegia (3); hereditary spastic paraplegia 70 (1); hereditary spastic paraplegia 79A (1); hereditary spastic paraplegia 87 (1); hereditary spastic paraplegia 88 (1); hereditary spastic paraplegia 89 (1); hereditary spastic paraplegia 90A (1); hereditary spastic paraplegia 90B (1); spastic tetraplegia, thin corpus callosum, and progressive microcephaly (1); hereditary spastic paraplegia 72B (1); hereditary spastic paraplegia 91 (1); hereditary spastic paraplegia 92 (1); hereditary spastic paraplegia 93 (1); neurodevelopmental disorder with behavioral abnormalities and childhood-onset spastic paraplegia (1); 3-methylglutaconic aciduria type 3 (1); hereditary spastic paraplegia 10 (2); hereditary spastic paraplegia 11 (1); hereditary spastic paraplegia 12 (4); hereditary spastic paraplegia 13 (1); hereditary spastic paraplegia 15 (1); hereditary spastic paraplegia 17 (1); hereditary spastic paraplegia 18 (1); hereditary spastic paraplegia 2 (1); hereditary spastic paraplegia 23 (1); hereditary spastic paraplegia 26 (1); hereditary spastic paraplegia 28 (3); hereditary spastic paraplegia 30 (1); hereditary spastic paraplegia 31 (6); hereditary spastic paraplegia 35 (1); hereditary spastic paraplegia 39 (1); hereditary spastic paraplegia 3A (3); hereditary spastic paraplegia 4 (1); hereditary spastic paraplegia 42 (1); hereditary spastic paraplegia 43 (1); hereditary spastic paraplegia 44 (1); hereditary spastic paraplegia 45 (1); hereditary spastic paraplegia 46 (1); hereditary spastic paraplegia 47 (1); hereditary spastic paraplegia 48 (1); hereditary sensory and autonomic neuropathy type 9 (1); hereditary spastic paraplegia 50 (1); hereditary spastic paraplegia 51 (1); hereditary spastic paraplegia 52 (1); hereditary spastic paraplegia 53 (1); hereditary spastic paraplegia 54 (3); hereditary spastic paraplegia 55 (1); hereditary spastic paraplegia 56 (1); hereditary spastic paraplegia 57 (1); hereditary spastic paraplegia 5A (1); hereditary spastic paraplegia 6 (1); hereditary spastic paraplegia 61 (1); hereditary spastic paraplegia 62 (1); hereditary spastic paraplegia 63 (1); hereditary spastic paraplegia 64 (1)
